# Stereotypic Movement Disorder

Organism: Homo sapiens
Source: Comparative Toxicogenomics Database

Marker or mechanism genes (3):
- TRH (thyrotropin releasing hormone): PMID 8736133
- MEF2C (myocyte enhancer factor 2C): PMID 20412115
- CRH (corticotropin releasing hormone): PMID 1914160

Therapeutic target genes (1):
- OXT (oxytocin/neurophysin I prepropeptide): PMID 18775368

Identifier: MESH:D019956
